Organism: Gallus gallus
Source: Gene Ontology annotations
Aspect: biological process
Evidence codes: IBA biological aspect of ancestor; IEA electronic annotation

Genes annotated directly (4):
- SESN1 (sestrin 1): involved in, IBA
- SESN2 (sestrin 2): involved in, IBA; IEA
- SESN3 (sestrin 3): involved in, IBA
- SESN4 (sestrin 4): involved in, IBA

Genes annotated directly: involved in, IEA (5):
- RRAGD (Ras-related GTP binding D)
- MTOR (mechanistic target of rapamycin)
- ATF4 (activating transcription factor 4)
- LARS (leucyl-tRNA synthetase)
- ATF2 (activating transcription factor 2)

GO term: cellular response to leucine starvation
Any process that results in a change in state or activity of a cell (in terms of movement, secretion, enzyme production, gene expression, etc.) as a result of deprivation of leucine.
Identifier: GO:1990253
Parent terms: is a cellular response to amino acid starvation
